# cellular response to lipid

Organism: Homo sapiens
Source: Harmonizome dataset GO Biological Process Annotations 2015
Set type: biological process

Any process that results in a change in state or activity of a cell (in terms of movement, secretion, enzyme production, gene expression, etc.) as a result of a lipid stimulus. (Gene Ontology, GO_0071396)

Genes (255):
BAD, AACS, SELENOS, PID1, ATP1A3, MYOD1, WNT7B, CDC73, WNT5B, MED1, LITAF, FZD7, FECH, DYNAP, PPARGC1A, RAMP3, SETX, ACOD1, CPS1, NFKBIL1, ABL1, HOXA2, PLSCR3, AXL, SERPINE1,
WNT5A, CRH, EDN1, XRCC5, ATP1A2, CD86, LTK, CD180, SHPK, CCL20, NR3C1, GSTP1, HEY1, WNT8B, FFAR3, PTCH1, PHC1, INHBA, SMYD3, APOE, TNFAIP3, GNB1, SPON2, GPLD1, ITGB1,
CYP26A1, ZC3H12A, CSF3, SSTR1, KCNK4, TFAP4, FLT3, ICAM1, KRT13, ADNP2, FZD10, CYP7A1, PTK7, SSTR3, OCSTAMP, ANXA1, IRF8, OR51E2, IL15, TRAF6, URI1, MAPK9, SREBF1, PELP1, NPC1,
TNIP3, MLC1, NOS2, SSTR4, CD36, NR1H3, TNFSF4, CCL2, PTGER2, SLC6A4, CCDC62, CYP11A1, GPER1, FZD4, ABCA1, ADCYAP1, CXCL8, HTRA2, BRINP2, TNFRSF1A, ZNF703, PLSCR4, RUVBL2, AQP1, NFKB1,
LBP, TNFRSF1B, REST, RET, CMPK2, GFI1, TRIM63, CCR5, CCNB1, BGLAP, SERPINB9, CD14, STC1, AICDA, IL6, RARG, NFKBIB, LEP, CXCL16, NKX3-1, HOXA1, ESR1, UGT1A1, LRP8, TLR4,
PPARG, TESC, NDUFA13, CACTIN, ASS1, PTK2B, WBP2, EDNRB, WNT2, TRIM24, SSTR5, LILRB1, TNIP2, ACVR1, PAX2, PTGDR, PAF1, IL24, LCN2, BRINP3, SMO, ADAM9, OGT, AKR1C3, ISL1,
CYP26B1, SERPINF1, CSF2, LYN, MDM2, MSTN, PTGFR, PDE4B, DGAT2, CTR9, ALOX12, WNT9A, HMGCS1, MAPK8, CD40, LRP6, ALDH1A2, WNT11, PDK4, BRINP1, STRA8, ELK1, ADCY6, MSX2, TWF2,
GNG2, NTRK3, PDK3, TLR5, EPHA3, HMGB2, KMT2E, PYCARD, COL1A1, CEBPE, RARA, MRC1, CAMP, FBXO32, WNT6, NR1H4, NR1D1, KLF9, GBP2, UCN2, EGR1, IL12B, CYP17A1, CASP9, PAX6,
MGARP, SGMS1, WNT3A, AGTR2, BCAS3, PLAT, UGT3A2, UBE2L3, RORC, IFNG, FFAR2, SNW1, TGFB1, SRC, ANKRD1, H2AZ1, WNT9B, WNT10B, MAPK14, SFRP1, SOX9, OSR1, APOB, RXRB, CPT1A,
MEF2C, RORA, CX3CR1, ARG1, AQP4, SSTR2, MYOG, CRHBP, TNC, E2F1, ADD1, WNT3, PDE4D, DAB2IP, XBP1, EGFR, ATP1A1, OSBPL7, PTK6, STAR, ABL2, RELA, NLRP3, AKR1C2, IL10,
KAT5, CXCL10, TBX1, TSPO, ZNF35

Link: http://amigo.geneontology.org/amigo/term/GO:0071396
